GO term: adrenomedullin binding
Species: Sus scrofa
Database: Gene Ontology annotations
Description: Binding to adrenomedullin (AM).
Identifier: GO:1990409
Synonyms: AM binding
Parent terms: is a calcitonin family binding
Aspect: molecular function
Evidence codes: IEA electronic annotation

Genes annotated directly (2):
- RAMP2 (receptor activity modifying protein 2): enables, IEA
- CALCRL (calcitonin receptor like receptor): enables, IEA
